Relations of Homo sapiens MNT in curated interaction databases, through Pathway Commons

MNT interacts with CEBPA (BioGRID) [PMID 18239623]; ELAVL1 (BioGRID) [PMID 19322201]; FOXK2 (IntAct/BioGRID) [PMID 25609649]; H4C1 (BioGRID) [PMID 30804502]; H4C11 (BioGRID) [PMID 30804502]; H4C12 (BioGRID) [PMID 30804502]; H4C13 (BioGRID) [PMID 30804502]; H4C14 (BioGRID) [PMID 30804502]; H4C15 (BioGRID) [PMID 30804502]; H4C16 (BioGRID) [PMID 30804502]; H4C2 (BioGRID) [PMID 30804502]; H4C3 (BioGRID) [PMID 30804502]; H4C4 (BioGRID) [PMID 30804502]; H4C5 (BioGRID) [PMID 30804502]; H4C6 (BioGRID) [PMID 30804502]; H4C8 (BioGRID) [PMID 30804502]; H4C9 (BioGRID) [PMID 30804502]; HDAC1 (BioGRID) [PMID 18271930]; HMGB1 (HPRD) [PMID 11748221]; HNRNPH1 (BioGRID) [PMID 26760575]; ITGB1 (IntAct/BioGRID) [PMID 30021884]; KLF8 (IntAct/BioGRID) [PMID 35140242]; KLF9 (IntAct/BioGRID) [PMID 35140242]; MAD1L1 (BioGRID) [PMID 18271930]; MAX (IntAct/BioGRID/HPRD) [PMID 9184233, 18271930, 20946988, 25609649, 27705803, 29028833 and 1 more].
MNT interacts with MLX (IntAct/BioGRID/HPRD) [PMID 10918583, 11230181, 33961781]; MTDH (BioGRID) [PMID 22199357]; MXD1 (BioGRID) [PMID 29028833]; MXD3 (IntAct/BioGRID) [PMID 28514442, 33961781]; MYC (BioGRID) [PMID 18271930]; NCK2 (IntAct/BioGRID) [PMID 32296183]; PIAS2 (BioGRID) [PMID 33914337]; RNF4 (BioGRID) [PMID 29180619]; SIN3A (BioGRID/HPRD) [PMID 9184233]; SMS (IntAct/BioGRID) [PMID 30021884]; SOX4 (BioGRID) [PMID 25969425]; TPR (IntAct/BioGRID) [PMID 30021884]; UBE3A (BioGRID) [PMID 26506232].
MNT is in a complex with MLX (IntAct) [PMID 10593926, 14681455, 24384812].